Organism: Xenopus tropicalis
Source: Gene Ontology annotations
Aspect: molecular function
Evidence codes: IEA electronic annotation

Genes annotated directly (1):
- rnaset2: enables, IEA

GO term: ribonuclease T2 activity
Catalysis of the reaction: a ribonucleotidyl-ribonucleotide-RNA + H2O = a 3'-end 3'-phospho-ribonucleotide-RNA + a 5'-end dephospho-ribonucleoside-RNA + H+. This reaction is a two-stage endonucleolytic cleavage to nucleoside 3'-phosphates and 3'-phosphooligonucleotides with 2',3'-cyclic phosphate intermediates.
Identifier: GO:0033897
Synonyms: acid ribonuclease activity; acid RNase activity; base-non-specific ribonuclease activity; Escherichia coli ribonuclease I' ribonuclease PP2 activity; non-base specific ribonuclease activity; nonbase-specific RNase activity
Parent terms: is a RNA endonuclease activity; is a phosphorus-oxygen lyase activity
